Gene set: mainly
Species: Homo sapiens
Database: Harmonizome dataset GeneRIF Biological Term Annotations
Set type: biological term
Association: gene-biological term associations from literature-supported statements describing functions of genes
Measurement: association by literature curation

Genes (745):
RET, MMP2, FHIT, TAC1, SIRT3, DGAT1, ME3, MMUT, ENPP2, NR4A1, CLEC4M, HIF1A, ASAH2, OGG1, PRKAB1, LILRB2, TLR4, SCARB2, EZH2, ITGB4, MMP13, CTNNA1, JAK2, FABP5, PCDH19,
HNF1A, CCL5, MAPK8, TLR9, SVIP, KRAS, MIR29C, NPL, APOC3, LYPLA1, P2RX1, HSD11B1, CRP, ORAI1, ADGRE3, NFKBIZ, BCL6, AQP4, FXR1, LGALS1, CKS1B, RAD51, YTHDF2, UBC, FTO,
ANXA1, PLG, FAS, CEBPB, CCL4L2, LGALS3, CYLD, CCNB1, CYP11A1, MT3, TLX2, FLT3, CD8A, MECP2, CMA1, UGT1A1, SELL, SELE, FGF2, SOD3, CYP3A5, PKD1, RAB6B, NOX1, IL23A,
TLR5, PDGFB, DICER1, NOTCH1, PSIP1, CXCL12, IFT54, TNFSF11, TRD, ANPEP, CETP, NAMPT, C3, LPL, ALOX5, SNCA, HP, MMP16, HMOX1, POU5F1, TSG101, PDPN, SOD1, EGR1, E2F1,
MMP3, DEFB103A, TERT, FH, F2RL1, NLRP3, HSPD1, GJB2, COL1A1, FOXG1, INS, BRCA2, IL33, DBN1, S100A8, GDPD1, ADRA2A, UNG, CLEC7A, ITCH, INSR, ITGB3, ANO10, CLTC, ANKK1,
ID1, STXBP1, NTF4, TNFRSF11A, XRN2, BCL2L1, PRKN, MFN2, PIK3CG, UTS2R, ADAM19, PRKCD, IL27, UGT1A10, SLC43A2, MT1F, GRN, TLR2, MIF, MR1, CYP19A1, TNF, SLC1A2, FERMT2, RPS6KB1,
SRI, UGT2A1, ACTN4, VCAM1, FAT1, SLC5A5, PECAM1, MMP9, NR1I2, RPS13, ANGPTL5, FUT4, BDNF, PRSS1, PAK1, TP73, NOD2, NUDT16, HPGD, IL18, GFAP, IGF1R, AIF1, ARFRP1, STOM,
HAS2, SCARB1, IL10, SMN1, GNRH1, COL18A1, PIK3C2B, USP17L9P, DKK1, ADAM10, GH1, PLA2G1B, ERCC1, GRK4, GLUD2, SFRP1, ALB, IL2RA, PROK1, PTPRJ, MLH1, SMARCB1, HSPB7, IL22, NPY2R,
DIRAS3, DSG3, NFE2L2, RUNX2, FGG, CXCL8, MSTN, EGLN3, MIR125B1, PTPN13, FOXO3, CPB2, BACE1, FASLG, ADRB2, TSC1, PROM1, MCL1, PIK3C3, EPAS1, CHRM3, ADORA3, ADAMTS1, CHRM2, PPP1R12A,
CDCA4, SSTR5, LOC647859, ELAVL1, SP1, IGF1, ABCG2, CXCL13, ADAR, TP53, GPC3, FANCD2, NRP1, MC4R, HSD11B2, THRB, DEFB4A, EGFR, TRPC6, IFNB1, SMAD4, CDH1, PTRH2, CERS1, SERPINB13,
ATRX, ASIC1, PRPF31, BARX1, GAPDH, DEL15Q13.3, ANXA2, SCN9A, GAD1, DRG1, RXRG, FN1, GSTT1, PTH, ABCC1, TRPV1, APOM, HLA-DQB1, SST, NCAM1, ERBB3, PTPRR, MPO, MMP20, MIR125B2,
NGF, MAP3K2, PPARGC1B, SLC6A3, DDIT3, UGT1A9, THBS1, DRD2, CD36, SLC19A2, CYP2C8, BMP1, COL6A6, EDEM2, MIR133A1, KLRD1, BRAF, STK11, C4BPA, AZIN2, HAS1, ATP7A, BCL2L12, SUDS3, RARA,
LILRB1, PER1, EPHA2, COL6A5, MIR375, COMT, DEL15Q11.2, ZEB1, GHSR, ABCB1, TGFB1, PAEP, IL6ST, FGFR2, SFN, GSTM1, OCLN, CD47, ALK, IL7R, CRYAB, RHOA, CCR4, C1QC, PRMT5,
ITLN1, TPMT, CYP2C19, HOXB13, BCKDHB, CYP2C9, APOBEC3G, PTEN, IL13RA2, CYP3A4, LRP1, IKZF3, STAT3, DEFA1, CTNNBL1, GHRL, MAGED2, ADORA2A, NPY, HDAC6, CACNA2D1, S100A9, CENPA, MDM2, IFNL3,
BMP4, SOCS3, IGL, DBT, GFRA1, MPZ, KISS1, PADI4, APOB, FGF1, RXRA, CTNNB1, PIK3CA, H1-5, TAB1, MKI67, MASP2, IL4, TRG, STX1A, RBP4, JUN, SLC22A1, MSL2, ERBB2,
CLEC1B, DES, UGT1A7, PROZ, CCL2, NEIL2, NCR1, IDO1, TIMP2, BRD2, HGF, MAD2L1, GPR4, IL2RG, MAP3K7, ACP1, TARDBP, PPP1R13L, EXOC3, ITGA2B, CYP1A2, ALDH1A3, MTHFR, KISS1R, TPH1,
APOE, ACKR3, CDKN2A, CD5, ALOX15B, CTSD, ANG, HLA-E, TFF1, BSG, PTPN1, SLC22A3, UBAP1, ZFP36, CRLF1, FADD, MCAM, MAP3K1, PTGER4, A2M, RAC1, AIFM3, SPAST, GSTP1, TNFSF13B,
GFRA2, FGFR3, ME1, RAPGEF3, AIFM1, SLC5A1, CCKAR, CR2, CASP9, GDF2, CYP2A6, TH, ACAN, ORAI3, GNAQ, REN, MAPK7, NDRG2, MIA, TIMP1, PIK3CB, RETNLB, L1CAM, SORT1, XCL1,
TLR3, FNDC3A, PAPPA, PPARG, ARHGDIA, OPTN, SLC6A4, CDC42, PRF1, FMO1, GRIN2A, NOS2, ESR2, PTN, MAPK3, SULT2A1, TPH2, PRNP, ROBO4, KMT2A, CDKN1A, AR, G0S2, BECN1, ELANE,
SLC4A4, ISG15, LCA5, EGLN2, PTK2, IL1A, RNASE1, GALC, TARBP2, ADA, IL6R, SMARCA5, IL6, PTGER2, LRP1B, INSL3, RB1, CCN4, ADAMTS18, NTRK2, ROBO1, LTF, FUT1, MAPT, MMP7,
CD40, SUMO1, BEX2, VWF, NFATC2, NCS1, DDB1, TMIGD2, IRGM, TNNC1, P2RX4, VHL, MMP15, SHBG, ABCA1, BMP7, APC, TNC, F3, NES, LOXL1, FOXM1, ZMYND11, HLA-G, GNAS,
MYD88, MYC, ATP6AP2, NCR3, TIAM1, MTOR, SIRT1, VEGFA, CCNC, TMSB10, MMP14, F2, ILK, ICAM1, RELA, GPX4, PTGS2, KDR, CDK5RAP3, GATA3, IL1RN, CCN2, KITLG, GPT, SLC23A1,
NPPB, PDCD4, CAMP, PLAUR, NGFR, SLC23A2, APOA1, CDKN1B, MIR138-2, C1QA, UGT2A3, ESR1, VEGFC, ITGB1, TTC21B, EDN1, TSPAN1, CYP17A1, PSMD10, MDM4, HRH1, APOBEC3F, MSI1, TARS1, CXCR3,
TWIST1, IL33R, PCSK9, SATB1, CST3, HRH3, SLC22A2, SOAT1, MSH2, BIK, CD55, FGFR4, PREP, CAPN3, SLC67A1-AS, ABCC8, CD44, STAT1, P2RX7, CD28, BRD4, HLA-DRB1, DCDC1, STARD13, SOX4,
BMP6, SMAD2, TNFAIP3, NOS3, PAX6, BRD7, TTC12, GP1BA, C5, TNFSF15, PANX1, AKT1, RECK, KCNE3, SYVN1, SPP1, TP63, CCKBR, SSTR2, WDR5, ZAP70, BCLAF1, MME, GCGR, ITGA6,
FGFR1, KCNQ1, MMP24, ING1, TNFRSF10A, CHD7, TAB2, LMNA, F8, EFEMP2, KCNMA1, SLC3A2, SOD2, CASP3, MAPK1, PIK3C2A, PTCH1, CASP1, ANXA7, PPP1R14A, CEBPA, ZC3H15, ADRA1A, CALCA, SERPINE1,
CCL21, IL12A, IGF2, TRIP6, GRIN2B, DRD1, APTX, TEAD4, TNFSF13, OPRL1, MMP1, RALA, COL3A1, HTRA1, PON1, UGT2A2, IRF3, NPM1, ABCB6, MIR138-1, NFKB1, ZFX, PCNA, MAP3K3, C1QB,
MICB, KAT6B, PLAU, RRBP1, CTSW, RBL2, IFNK, CFTR, F10, SYT7, KCNH2, PINK1, PDCD6, CYP1A1, ENG, BCKDHA, MCM4, NF1, VCP, THAP1, RHOB, MCCC2, UGT1A8, EPO, CDX2,
MUC1, CASP8AP2, CSF2, PARP1, PTPRZ1, IFNG, IGFBP1, CYP2D6, TET2, EYS, ADIPOQ, PLK1, AGTR1, IGLON5, TNFRSF11B, COL4A1, SRD5A1, ABCC2, BRCA1, CHGA, CD1D, CXCR4, IL17A, CD4, FGA,
BLTP2, IL1B, LDLR, BAX, HTR1A, CUTA, ITGA2, GNAL, MAPK14, ATP2A1, APP, TNFSF10, GRIN1, MMP17, AGER, PRKACA, TTR, ARMS2, NEIL3, CCL19
